# viral encephalitis

Organism: Caenorhabditis elegans
Source: Alliance of Genome Resources disease annotations
Evidence codes: IEA electronic annotation

An encephalitis that involves inflammation of the brain caused by viral infection.

Associated genes (2):
- K03B8.6 (uncharacterized protein): marker via orthology, IEA based on MMP9 (Hsa)
- bec-1 (Beclin homolog): marker via orthology, IEA based on BECN1 (Hsa)

Further genes annotated to more specific terms (3):
- rfc-1 (Replication factor C subunit 1)
- trf-1 (TNF Receptor Associated Factor (TRAF) homolog)
- acn-1 (Inactive angiotensin-converting enzyme-related protein)

Identifier: DOID:646
Synonyms: epidemic encephalitides; epidemic encephalitis; viral infectious encephalomyelitis
Parent terms: is a Central Nervous System Viral Diseases; is a Infectious Encephalitis
Child terms with annotated genes: subacute sclerosing panencephalitis (1); Herpes Simplex Encephalitis (1); Arbovirus Encephalitis (1)
